microRNA set: Aldoa
Species: Mus musculus
Database: miEAA, miRTarBase mature

microRNAs (4):
mmu-miR-122-5p mmu-miR-15a-5p mmu-miR-34b-5p mmu-miR-541-5p
